# collagen type III trimer

Organism: Homo sapiens
Source: Gene Ontology annotations
Aspect: cellular component
Evidence codes: IBA biological aspect of ancestor; IDA direct assay; IEA electronic annotation; IMP mutant phenotype; IPI physical interaction; NAS non-traceable author statement

A collagen homotrimer of alpha1(III) chains; type III collagen triple helices associate to form fibrils.

Genes annotated directly (1):
- COL3A1 (collagen type III alpha 1 chain): part of, NAS PMID:1672129; IMP PMID:17576241; IPI PMID:18805790; IDA PMID:19932771; 3 more

Identifier: GO:0005586
Parent terms: is a fibrillar collagen trimer
